GO term: regulation of inclusion body assembly
Species: Mus musculus
Database: Gene Ontology annotations
Description: Any process that modulates the rate, frequency, or extent of inclusion body assembly. Inclusion body assembly is the aggregation, arrangement and bonding together of a set of components to form an inclusion body.
Identifier: GO:0090083
Parent terms: is a regulation of cellular component biogenesis; is a regulation of cellular component organization
Regulates: regulates inclusion body assembly
Child terms with annotated genes: negative regulation of inclusion body assembly (12); positive regulation of inclusion body assembly (9); regulation of Lewy body formation (1); regulation of neurofibrillary tangle assembly (6)
Aspect: biological process
Evidence codes: IBA biological aspect of ancestor; IEA electronic annotation; ISO sequence orthology; ISS sequence or structural similarity

Genes annotated directly (2):
- Bag5 (BCL2-associated athanogene 5): involved in, IBA; ISO; IEA; ISS PMID:15603737
- Sncaip (synuclein, alpha interacting protein (synphilin)): involved in, ISS; ISO

Further genes annotated to more specific terms (23):
Clu Ifnb1 Sacs Apoe Hspa1b Cdc34b Dnajb1 Cdc34 Dnajb2 Map2 Dnajb6 Nox1 Hsf1 Mark2 Psmc5 Dnaja4 Hspa2 Hspa1a Psmc6 Dyrk1a Hap1 Dnajb8 Sorl1
